protein localization to nucleus
Homo sapiens, miEAA, miRPathDB GO Biological process mature

microRNAs (43):
- hsa-miR-149-5p
- hsa-miR-654-3p
- hsa-miR-193b-3p
- hsa-miR-625-3p
- hsa-miR-1255b-5p
- hsa-miR-6732-5p
- hsa-miR-6825-5p
- hsa-miR-144-3p
- hsa-miR-199a-5p
- hsa-miR-223-3p
- hsa-miR-125b-5p
- hsa-miR-143-3p
- hsa-miR-15b-5p
- hsa-miR-3617-5p
- hsa-miR-17-5p
- hsa-miR-31-5p
- hsa-miR-29b-1-5p
- hsa-miR-15a-5p
- hsa-miR-877-3p
- hsa-miR-378a-3p
- hsa-miR-125a-5p
- hsa-miR-92b-3p
- hsa-miR-1255a
- hsa-miR-491-5p
- hsa-miR-195-5p
- hsa-miR-1301-3p
- hsa-miR-23a-3p
- hsa-miR-128-3p
- hsa-miR-138-5p
- hsa-miR-495-3p
- hsa-miR-126-3p
- hsa-miR-615-3p
- hsa-miR-708-5p
- hsa-miR-200a-3p
- hsa-miR-27a-3p
- hsa-miR-101-3p
- hsa-miR-92a-3p
- hsa-miR-550a-3p
- hsa-miR-203a-3p
- hsa-miR-205-5p
- hsa-miR-1471
- hsa-miR-155-5p
- hsa-miR-16-5p
